Gene list: alpha-beta T cell activation
Species: Homo sapiens
Database: Harmonizome dataset GO Biological Process Annotations 2025
Description: The change in morphology and behavior of an alpha-beta T cell resulting from exposure to a mitogen, cytokine, chemokine, cellular ligand, or an antigen for which it is specific. (Gene Ontology, GO_0046631)
Link: http://amigo.geneontology.org/amigo/term/GO:0046631
Set type: biological process
Association: gene-biological process associations from curated gene annotations
Measurement: association by literature curation

Genes (20):
ANXA1, BAG6, CD247, CD3D, CD3E, CDH26, CLEC1B, CLEC4A, HLA-A, HLA-E, INS, KLRF1, NCOR2, NCR3, NCR3LG1, NKG7, PTCRA, RSAD2, STOML2, TARP
